Organism: Mus musculus
Source: miEAA, GO Annotations indirect mature

microRNAs (1):
- mmu-miR-15a-5p

microRNA set: N-acetylglucosaminyl-proteoglycan 4-beta-glucuronosyltransferase activity (GO:0050509)
